Organism: Homo sapiens
Source: Enrichr library DisGeNET
Set type: genes associated with a disease
Resource: https://www.disgenet.org

Genes (65):
- F2R (coagulation factor II thrombin receptor)
- EDN1 (endothelin 1)
- SMAD7 (SMAD family member 7)
- EGF (epidermal growth factor)
- MALAT1 (metastasis associated lung adenocarcinoma transcript 1)
- MIR204 (microRNA 204)
- SMN1 (survival of motor neuron 1, telomeric)
- LOX (lysyl oxidase)
- RA10
- PLA2G6 (phospholipase A2 group VI)
- AMD1 (adenosylmethionine decarboxylase 1)
- CD44 (CD44 molecule (IN blood group))
- ROBO1 (roundabout guidance receptor 1)
- TGFB1 (transforming growth factor beta 1)
- TNFRSF1B (TNF receptor superfamily member 1B)
- CD226 (CD226 molecule)
- TGFB2 (transforming growth factor beta 2)
- CXCR2 (C-X-C motif chemokine receptor 2)
- CSF2 (colony stimulating factor 2)
- PTN (pleiotrophin)
- PWAR1 (Prader Willi/Angelman region RNA 1)
- CCND1 (cyclin D1)
- MECP2 (methyl-CpG binding protein 2)
- MAP1B (microtubule associated protein 1B)
- EDA (ectodysplasin A)
- CXCL8 (C-X-C motif chemokine ligand 8)
- RPE (ribulose-5-phosphate-3-epimerase)
- HPRT1 (hypoxanthine phosphoribosyltransferase 1)
- BAX (BCL2 associated X, apoptosis regulator)
- IL6 (interleukin 6)
- MDM2 (MDM2 proto-oncogene)
- TGM2 (transglutaminase 2)
- OTX1 (orthodenticle homeobox 1)
- LTA (lymphotoxin alpha)
- TP53 (tumor protein p53)
- VEGFA (vascular endothelial growth factor A)
- PIK3CG (phosphatidylinositol-4,5-bisphosphate 3-kinase catalytic subunit gamma)
- TNF (tumor necrosis factor)
- CRX (cone-rod homeobox)
- GFAP (glial fibrillary acidic protein)
- OTX2 (orthodenticle homeobox 2)
- CAPN5 (calpain 5)
- NRAS (NRAS proto-oncogene, GTPase)
- AMD1P2 (adenosylmethionine decarboxylase 1 pseudogene 2)
- FBL (fibrillarin rRNA 2'-O-methyltransferase)
- SLC52A2 (solute carrier family 52 member 2)
- PCNA (proliferating cell nuclear antigen)
- LRP5 (LDL receptor related protein 5)
- BCL2 (BCL2 apoptosis regulator)
- LGALS1 (galectin 1)
- FN1 (fibronectin 1)
- CCN2 (cellular communication network factor 2)
- SMN2 (survival of motor neuron 2, centromeric)
- EDNRB (endothelin receptor type B)
- NR1I2 (nuclear receptor subfamily 1 group I member 2)
- DMBX1 (diencephalon/mesencephalon homeobox 1)
- ADM (adrenomedullin)
- CXCL1 (C-X-C motif chemokine ligand 1)
- PVR (PVR cell adhesion molecule)
- PRKCA (protein kinase C alpha)
- HGF (hepatocyte growth factor)
- CCL2 (C-C motif chemokine ligand 2)
- HBEGF (heparin binding EGF like growth factor)
- GAL (galanin and GMAP prepropeptide)
- ABCB1 (ATP binding cassette subfamily B member 1)

Set: Proliferative vitreoretinopathy
